Organism: Mus musculus
Source: TFLink, small- and large-scale evidence (part 1 of 3)

Targets (8756):
Zap70, Tfrc, Cycs, Herc4, Plxna2, Clhc1, Dcun1d5, Utp14a, Eefsec, Pkd1, Snrnp70, Nop14, U2af1l4, Adcy7, Maf1, Dnaaf19, Rsbn1, Ccne2, Ldhd, Ptges2, Asb6, Trim39, Atp5mc3, Lck, Alkbh7,
Arhgap20, Rilpl2, Atp5pf, Selenok, Pdia3, Mrpl16, Anapc16, Npas2, Mbd4, Nup133, Gtf2h3, Trafd1, A930033H14Rik, Asf1b, Vdac2, Arv1, Rassf3, Med30, Taf4b, Hp1bp3, Tbc1d7, Tnip1, Dgat1, Gnptab, Ermp1,
Tnk2, Dtx3l, Ppp2r3a, Tex14, Map2k4, Ctps2, Zfp874a, H2az1, B4galt4, Pura, Gale, Ubqln4, Psma6, Hacd3, Acaa2, Itpk1, Lhx6, Rrs1, Nifk, Cib3, Capn15, Tpra1, Rpl5, Mcrip2, Mettl15,
Gabarapl2, Rasal1, Enpp4, Zfp384, Defb26, Meikin, Acox3, Arfgef2, Ssna1, Limk1, Reep6, Rps16, Dis3l, Hacl2, Asb7, Nop56, Nexn, Uggt2, Sars2, Dpp9, Tnks2, Pcdh17, Fosl1, Cecr2, Ing4,
Phyhipl, Kcnj5, Gbp9, Dynlt1, Emc8, Lrwd1, Aff4, Ppm1k, Dennd3, Spty2d1, Dock7, Osbpl1a, Atp5pb, Trim35, Nop2, Lrrk1, Yju2b, Zfp871, Limd2, Eif4g2, Chd4, Pramel17, Ilf2, Fgfr1, Ranbp6,
Rusc1, Gmeb2, Arrb2, Hmgb2, Dgkd, Slc67a2, Rhof, Zfp623, Ptprf, Hnrnpk, Zmynd8, Synpr, Rassf8, Clic4, Cyth2, Cdc34, Rgs9bp, Nr4a2, Saysd1, Foxo3, Siah1a, Itgal, Gm7008, Iffo2, Cnst,
Ncdn, Ttc39a, Rab11fip3, Zbbx, Rpl7, Ipo11, Cep43, Mdm2, Cap1, Cnot1, Ccdc138, Slc38a6, Ccdc9, Selenos, Fbxo10, Nucb1, Rpl13, Cbx1, Tnrc18, Ankrd16, Kcnj4, Dars2, Tpk1, Znhit1, Rbm24,
Mdfic, 2610008E11Rik, Slc25a35, Cbfa2t2, Ubl3, Zfp646, Ccdc191, Rnf144b, Rnf185, Arid3b, BC025920, Dph3, Rasgrp2, Vamp8, Tmem140, Ldb1, Tor1aip1, Agk, Nup85, Miip, Atp6v1d, Gpn1, Oxa1l, Tshr, Rcc1l,
Trim44, Bpgm, Ttll11, Prss16, Zfp335, Eaf1, Tmem178b, Erlec1, Mlph, Calr, Fzr1, Xrcc4, Tsc22d2, Mak16, Pelp1, Znrf1, Ddx56, Fzd8, Bmal1, Cdk17, Srd5a1, Gml2, Dync2h1, Apool, Btbd8,
Pfdn6, Nol10, Kel, Mob3a, Zfp513, Iqgap3, Rspo4, Hnrnpul1, Nubpl, Arfgef3, Opa3, Zfp94, Mims2, Elp2, Msl2, Cdkn1b, Atosb, Polr1has, Exosc7, Ubald1, Pate2, Btbd16, Shb, Camk2d, Rffl,
Cdkn2aip, Mrps7, Ctsc, Cfap184, Ube2a, Atg101, Dcakd, Eeig1, Dhrs11, St7, Atg2b, Gm43738, Cep120, Dna2, Eif1ad, Neil1, Zfp324, Zdhhc14, Gsk3a, Vps54, Ttll4, Cramp1, Tle1, Chst2, Mipep,
Usp8, Rpp38, Epg5, Comtd1, Rfx1, Slco2a1, Mrps5, Grpel1, Tial1, Lmtk3, Zfp810, Adsl, Dctpp1, Agtpbp1, Pmepa1, Pigo, Scgb1a1, Rbm17, Tardbp, Zfyve19, Csrp1, Actr5, Slc35h1, Mfsd8, Fam78a,
Paf1, Nlk, Cyp26b1, Gins3, Lats1, Lclat1, Snn, Smpd3, Dab2, Niban2, Tmem218, Myo3a, Stk26, Eva1c, Tcf24, Ap3b1, Focad, Arhgap19, Ddx39b, Snapc2, Foxj3, Rsf1, Denr, Rabif, Ccp110,
Relt, Amotl2, Sesn2, Xbp1, Prss27, Kptn, Mapkbp1, Stk11ip, Cpeb3, Lrrc20, Spaca4, Styk1, Spidr, Vegfb, Retsat, Gchfr, Insr, Socs6, Polr3a, Higd2a, Rasgrp1, Thumpd3, Thrap3, Usp30, Tmem229b,
Kat7, Eya3, Hadha, Azin1, Dnm3, Rbp7, Smc4, Inhca, Senp1, D8Ertd738e, Ctdspl2, Ntan1, Maea, Kin, Slc9a3, 2310022A10Rik, Lsm7, Slc29a2, Gsto2, Irf7, Arf1, Gm10644, Fli1, Stradb, Tyms,
Stxbp4, Proser1, Bud23, Herpud1, Baiap2, Mideas, Ttll9, Slc25a54, Htatip2, Rnf145, Ogt, Gadd45a, Nadk, Bard1, Gm826, Rab13, Chrdl1, Sez6l, Ficd, Fam171b, Stoml1, Kif11, Pbld2, Rnf7, Mns1,
Gramd1b, Znhit2, Rassf2, Slc3a2, Smap2, Lig1, Sec23ip, Unc13a, Mapk9, Cyfip1, Mmachc, Tmem191, Pakap, Lrrfip2, Ggct, Entpd5, Ubxn1, Mtmr10, Mkln1, Nras, Acp4, Sik3, Rbm25, Glb1l2, Lars2,
Zfp219, Cmss1, Uba1, Tmem60, Lrrc1, Vps39, Wdr75, Lamtor4, Hcn3, Plekhg5, Wrnip1, Taf15, Ccdc12, Jpt1, Yipf6, Ndufa11, Eef1a1, Ppp1r37, Ocel1, Cdc123, Tmem183a, Uba6, Eef1d, Pnrc2, Tbccd1,
Gad2, Cirsr, Tlr12, Rdm1, Nup42, Rps10, Pebp1, Iqcg, Ggps1, Nfic, Cd244a, Ube2q1, Mvb12a, Capn1, Wbp1, Arhgap1, Rab3il1, Stk32a, Rhbdl3, Garem1, Zfp704, Mtmr3, Atp2a2, Ier5, Atp5f1e,
Cdc42ep4, Rap1b, Fig4, Map9, Rps19bp1, 2410002F23Rik, Chtf18, Acvr2a, Arhgap28, Arhgap11a, Polr2c, Tmem63b, Usb1, Pak1ip1, Ssbp2, Zhx1, Antxrl, Pycr2, Ikbkb, Zfp367, Pradc1, Kat14, Crybb3, Emilin2, P4htm,
Ccnc, Rapgef3, Coq4, Pdcl3, Khsrp, Baz2b, Coil, Mllt3, Dennd2a, Bmf, Gm9903, Gdpgp1, Sco1, Rps27, Snf8, Hey1, Aars1, Apol7b, P2rx4, Fem1a, Sulf2, Brip1, Map2k2, Psma3, Acsf3,
Cyb5r2, Psmc1, Drosha, Get3, Zfp36l2, Gstz1, Pik3cb, Macir, Arpc2, Agpat1, Armc6, Zfp595, Neurl4, Ppp2r2a, Mydgf, Ddx20, Atp6v0b, Eif5b, Siah3, Sla, Asb13, Utp25, Zup1, Spint1, Casp6,
Cep192, Col12a1, Rbbp6, Cenpo, Tmem35b, Rtn1, Ptbp1, Nup37, Rgs21, Ppp1r13b, Topbp1, Onecut3, Pex7, Rpl11, Bhlhe40, Tm9sf4, Zfp54, Rad9a, Nubp2, Trak2, Cd164, Tcf12, Shisa7, Psmd14, Pgpep1l,
Ephx1, H2bc4, Fam133b, Map2, Eml5, Htr5a, Ildr1, Ube2w, Pip4k2c, Ppt1, Hectd4, Polm, Prr3, Ubn2, Sh3glb1, 4930558K02Rik, Poldip3, Haus7, Spink10, Dcun1d4, Tbrg4, Dcaf12, Med27, C2cd3, Dennd10,
Fbln1, Sipa1l3, Pik3ip1, Zfp398, Tbc1d10b, Bloc1s3, Rnf19b, Pdk2, Sirt3, Dctn2, Tgif1, Slc16a13, Retreg2, Senp5, Nppb, Aptx, Map3k2, Map3k7, Bcar3, Ctdspl, N4bp2l1, Mxd4, Cytl1, Ksr2, Etfb,
Camkk2, Lmbrd2, Cmtm6, Zfp830, Tsacc, Hars2, Metrn, Rps25, Bcs1l, Sct, Ifitm2, Mrpl45, Dnajc25, Rc3h1, Bckdhb, St8sia2, Gstt2, Matn4, Psd3, Wdr45b, Ndufv2, Trp53i13, Asl, Niban3, Fam20c,
Glis2, Fyttd1, Fam222a, Akap17b, Cep112, Tmem9, Srrm2, Zfp358, Ikzf2, Zic4, Cyp2u1, Thoc6, Atp6v1e1, Cetn2, Zfp414, F2r, Arid3a, Npy4r, Phf12, Prpf40a, Fam162a, Cdc42se2, Tars1, Fgf9, Cad,
Dbp, Slc52a2, Vps13d, Myh7b, Rbm34, Metap1d, Prkcb, Lbh, Ppid, Rsph1, Ccdc175, Syt2, Tpp1, Gpalpp1, Psmb4, St13, Zdhhc7, Gm28778, Arglu1, Gabpb2, Srebf2, Csf2, Cfb, Acot13, Tk2,
Bud13, Syde1, Rhpn1, Acot8, Grk4, Obsl1, Commd1b, Nmu, Rtn4, Rxfp4, Nadsyn1, Brd2, Bcl7c, Dnaaf5, P2rx1, Crip2, Dusp23, Scg5, Setd5, H2ac20, Lrmda, Ift56, Zfp84, Ppp1r1b, Cmtm7,
Zfp551, Ppp1r35, Cdt1, Slco5a1, Cep85, Pikfyve, Coa6, Ezr, Gcsh, Rnf5, Uqcc3, Gm28539, Mki67, Lins1, Schip1, Cltc, Strap, Gdap2, Lmbr1l, Usp20, Gns, Lat2, Tmem275, Eif4e, Alkbh6,
Rsph10b, Duox2, Skic2, Taf6l, Fto, Msh4, Terf1, Fgfr4, Tctn3, Armc9, Pttg1ip, Sir2l1, Psmb6, Cmc1, 4930470P17Rik, Ctdp1, Arid3c, Ikzf3, Ccnd3, Psmg2, Tm9sf2, Dennd6a, Lman1, Cyth1, Gpam,
Fhip1b, Slc66a3, 4933406P04Rik, Znhit3, Smoc2, Fam25a, Anln, Avl9, Ttk, Top2a, Cacybp, Mzf1, Kifap3, Fignl1, Ipcef1, Haus1, Chordc1, Cenpf, Stip1, Rhobtb1, Acer2, Fam114a2, Dnm1, Cdca8, Cenph,
Polr2a, Gm2a, Zfp606, Chek2, Zmat2, Mettl14, Cytip, Pfn2, Ilrun, Ccnd1, Ankle2, Snrnp48, Cntnap3, Txn2, Ap5m1, Ptpru, Clptm1l, Cul4a, Zcchc4, Cmtr2, Lrrc40, Lpin2, Dlk1, Zfp37, Sft2d1,
Cdk5rap2, Angel2, Ssu72, Phf7, Nckap5l, Cdca5, Ggnbp1, Ro60, Tacc3, Pes1, Atp8b4, Emx2, Or4a77, Dguok, Atxn7l1, Maskbp3, Otulinl, Snrnp25, Ubtd2, Igf2bp3, Ccdc40, Rps5, Tubgcp3, Amer3, Hap1,
Ssbp3, Pomp, Zswim1, Gphn, Cfap61, Psmd3, Mzt2, Hacl1, Phf5a, Il1r1, Nos1, Tmem116, Ints14, Harbi1, Usp33, Srprb, Itgb3, Bpifa1, Camsap2, Kcnk10, Ska2, Elf2, Hars1, Vta1, Ajm1,
Cul5, Cog2, Bhlhe41, Fam76a, Sympk, Odad1, Hpca, Dele1, Rhbdf2, Cldn7, Sumf2, Arhgap26, Rpl10a, Lca5, Csnk1d, Hmgxb3, Mrps35, Stat5b, Mitd1, Ski, Cpsf2, Smarcd2, Ttc21a, Tomm5, Vcpip1,
Tex19.1, Fth1, Irak4, Rpl36a, Zfp1006, Lrrc59, Pnma8b, Gopc, Abcc5, Cluh, Nck2, Pim3, Ilf3, Sntg1, Gpn2, Pex3, Tmem126a, Bicd1, Endou, Nle1, Ttc41, Cnot11, Hprt1, Mrpl42, Mgat2,
Apoo, Dpp8, Acsl4, Commd6, Plau, Socs5, Tmem94, Snca, A730061H03Rik, Kctd5, Cdc25c, Esd, Cfap263, Alg13, Ptges3l, Ireb2, Ptpn18, Ccna2, Cfl1, Gm21974, Rsad2, Cntfr, Mok, Calr3, Rusc2,
Ormdl3, Pacs1, Smarcal1, Terf2, Pole3, Derl3, Plbd2, Dll3, Carinh, Herc1, Klhl36, Nrip3, Fhod1, Themis, Aida, Nudt8, Ndufb10, Tcof1, Slf1, Tdp1, Krtcap3, Dnajc17, Hdgfl2, Tssk2, Zfp788,
Slc66a2, Jmjd8, Hgfac, Isg20, Rab3gap1, Galk2, Hemk1, Txndc12, Dnajc5, Vapa, 6430550D23Rik, Kdm4a, Psmg4, Erlin1, Tomm40, Map4, Ipo9, Cfap57, Npm3, Vangl1, Lztr1, Pnrc1, Lypla2, Sem1, Trabd,
Hexd, Mapkapk2, Gpc5, Cited4, Tgm2, Fkbp6, Eml6, Aqp7, Pym1, Zfp746, Sptlc1, Haus2, Hsp90aa1, Slc24a4, Cep72, 4933430I17Rik, Jakmip1, Frs3, Dpp4, Kat5, Sltm, Dusp6, Ache, Lig4, Hmgcr,
Atp6ap2, Zfp787, Crip3, Med31, Dcph1, Gpx1, Acsl3, Tuba3a, Wdsub1, Aebp2, Qtgal, Yaf2, Tent5b, Lrrc8a, Ddx10, Cradd, Zfp710, Atxn1, Tmem177, Septin1, Ube3a, Prrt1, Ccser2, Pcsk9, Ccdc134,
Akirin2, Habp4, Tma16, Kdsr, Tra2b, Mfsd2a, Litaf, Zfp280b, Mbtps1, Tusc2, Spag17, Isca1, Gipc1, Yy1, Telo2, Tbc1d23, Rnf141, Lsm10, Gnas, Stard9, Slc11a2, Tnfrsf8, Smad7, Hmgcl, Pik3r3,
Srsf10, Lsg1, Fen1, Prepl, Or4x11, Zfp3, Pde10a, Elac2, Ociad1, Kif18a, Zfpm1, Prkab2, Sirt2, Os9, Caap1, Dpy30, Fbxo39, Mtrr, Fam178b, Cracr2a, Rbm42, Mdm4, Zfp617, Bsnd, Zfp809,
Atad3a, Acbd3, Cep162, Cdh16, Zc3h7a, Sptb, Gm12258, Luzp1, Axdnd1, Crtc2, Snx18, Cuedc2, Mrps33, Slbp, Itm2b, Cry1, Ece1, Amz2, Ppia, Clcn1, Kcnj3, Rpl35, Fam117b, Auts2, Nr1h3,
Padi2, Rmp64, Prdx2, Irgq, Mylpf, Gm20517, Washc2, Spcs2, Fubp1, Tmem126b, Ublcp1, Abcf2, Letm2, Plcd4, Catspere2, Sil1, Nfatc4, Mphosph8, Sbsn, Ube2s, Bbs9, Lrit1, Ing5, Misp3, Cdkn3,
Ptpn4, Rpl27a, Pask, Otud3, Stt3a, Coa7, H2ac15, Gla, Kdm1b, Rps7, Foxn4, Pgap1, Smim13, Carnmt1, Lrrc57, Dcaf1, Itgb4, Pop5, Bbs1, Ngly1, Mbnl1, Ndufa6, Zbtb6, Tmem131l, F2rl2,
Mical2, Pom121, Chd9, Strn4, Zfp354c, Whr1, Ptger4, Nudt12, Rph3al, Slc6a6, Prrg4, Cass4, Rnf32, Ccdc13, Prkaca, Fnbp4, Ttc14, Trim6, Rasa1, Zfp180, Hsd17b7, Abat, Tnfrsf18, Mcur1, Rab8a,
Glmn, Btla, Larp1b, Rundc3b, Nedd9, Ets1, Clasp1, Nelfcd, Gng12, Mipol1, Nhsl1, Alox5, Vrk2, Tuba1b, G3bp2, Kcnt1, Slc27a6, Cd3g, Tagln2, Txndc15, Cnnm2, Dennd1a, Atp23, Stard3nl, Smu1,
Or11h23, Mob3c, Zfp319, Mgme1, Vkorc1l1, Hspb9, Cplane1, Eea1, Gcc2, Polr3f, Heca, Dolk, Angptl7, Abhd17a, Rimklb, Gak, Cgref1, Scgb1b30, Atf1, Pnpla6, Dtx1, Gatb, Haspin, Gatad2a, Vrk3,
Slc16a6, Sp1, Styxl1, Fam193b, Rasa3, Dynll1, Acly, Hmmr, Lrch4, Ankrd11, Atcay, Dnajc16, Scarb2, Bmp8b, Nav2, Sema5b, Cystm1, Yipf1, Bbs10, Mrps31, Alas1, Ube4b, Akt2, Atp12a, Gzf1,
Pgm2l1, Ipo13, Cdk16, Col4a4, Map3k4, Gpt2, Cox11, Nif3l1, Nsfl1c, Hip1r, Col6a2, Msl3, Tpt1, Cfap119, Psmd5, Cenpe, Ulk1, Babam2, Hsd11b1, Mapk3, Asz1, Rps6kb1, Mtfr1, Cdkn1a, Lyrm1,
Nipsnap2, Rufy2, Tmem259, Heatr6, Cxcl17, Zcchc7, Rnf144a, Arl16, Fads1, Aste1, Id3, Pgam5, Hk1, Slain1, Rab10, Lmna, Ndufb5, Rnf166, Poldip2, Mapkapk3, Dennd2d, L3mbtl3, Tysnd1, Glce, Igfbp7,
Eif2ak1, Top1, Alg8, Fam89b, Zfp143, Rhot1, Fam90a1b, Kif15, Timm17a, Rgp1, Slc39a8, Spata25, Prdm16, Rbm4b, Polr1h, Bsdc1, Ffar2, Elavl1, Mknk1, Polr1g, Rab1b, Hnrnpab, Eaf2, Mast1, Nup54,
Ppp4r3b, Chp1, Gm10778, Fundc1, Ap4e1, Kbtbd4, Gfi1b, Lonp2, Miga1, Ptges3, Dhx35, Emc10, Pex14, Sgip1, Ciao2a, Rab22a, Acot11, H3c1, Tbc1d9b, Atp5f1a, Ptpn22, Capzb, Pde4d, Nbeal2, Arl5b,
Cdyl, Gga3, Coro1b, Bloc1s5, Celf1, Ifitm7, Pfas, Lsm14b, Rccd1, Ncam1, Xkr6, Wars1, Eef1e1, Hnrnpc, Serbp1, Mtif3, Rnasek, Cemip2, Adk, Abce1, Eci1, Thap1, H1f4, Mcm3, Zfp655,
Cdip1, Pip4p1, Emc1, Inafm1, Zc3hav1, Tjp2, Aqp9, Msh3, 4930524J08Rik, Hus1, Birc6, Prss50, Hbp1, Anapc10, Slc5a11, Glis3, Gulp1, Ppp1r12a, Rab11fip1, Kmt5b, Grid2, Nap1l1, Pon2, Plscr3, Zmpste24,
Dnaja1, Pdp1, Fbxl21, Fn1, Tor2a, Dnm2, Frmpd1, Lemd2, Usp38, Gde1, Cnot2, Vps37b, Phf20l1, Ctxn1, Grsf1, Wnt3a, Disp1, Qrich1, Setd3, Asb1, Ankrd10, Zranb2, Crygn, Plcxd2, Dmac2,
Rngtt, Map3k3, Glipr2, Snap29, Gnai3, Pqbp1, Polr3c, Aldh16a1, Cstf3, Col18a1, Sf3a2, Cacng7, Rasa2, 1500011B03Rik, Nrsn1, Gtpbp1, Trim3, Flnb, D16Ertd472e, Phb2, Pigf, Cmah, Armc3, Pnp, Rad54b,
Narf, Zbtb34, B3galt1, Pax7, Tgm1, Fech, Csn1s1, Pik3r5, Dip2a, Nkap, Cops8, Ddx55, Trir, Cmip, Cryzl1, Slc27a2, Adss1, Sfpq, Nans, Pdia4, Tarbp2, Dlx6, Edc4, Dclre1a, Cenpx,
Pafah2, Stx8, Csgalnact1, Usp1, Phactr4, Stim2, Hid1, Naa35, Rnft1, Peli1, Sgo2, Kifc3, Fam53b, Ptms, Spata24, Tnfaip8l1, Ginm1, Taf6, Mfn1, Gdpd2, Ccdc167, Usp37, Rpl12, Klhl21, Exosc10,
Chac1, Uba2, Cdk4, Phlpp1, Gltd3, Tppp, Rps2, Odr4, Lrrtm1, Galnt11, Slc4a8, Satb1, Lrch3, Osbpl8, Nr5a1, Ubl5, Klf16, Spcs3, Snhg11, Ptma, Ubap2l, Mios, Eif1a, Wdr48, Lrig1,
Hsd17b4, Abhd5, Pmvk, Tbc1d13, Smim20, Got1, Picalm, Ect2, Tha1, St6galnac4, Eif1, Snapc1, Stat3, Dnpep, Hey2, Cox5b, Zscan20, Ptpn13, Garre1, Numbl, Ankrd44, Tmed7, Mettl16, Galm, Myom3,
Urb2, Gpr183, Cck, Timm23, Polr2m, Ccdc122, St8sia4, Podn, Myh14, Pcdhac1, Parn, Trmt6, Atxn2, Fam209, Usp35, Chchd5, Dscam, Larp4b, Xndc1, Supt4a, Dok4, C1galt1, Chd3, Med26, Thumpd1,
Chek1, Tmc8, Ankrd28, Lcmt1, Naa30, Mon1b, Atad2b, Ctnnb1, Mcoln1, Gtf2e2, Resf1, Ubfd1, Ppp1r12c, Pxk, Camsap3, Nedd1, R3hdm2, Klf13, Supt7l, Slc29a3, Krt28, Tfip11, Churc1, Fam217b, Bcl2l12,
Cenpl, Ppargc1a, Kif23, Ndc1, Ldb3, Vmn1r4, Atg12, Cep89, Adrm1, Scnm1, Il22b, Dnajc6, Ly6e, Traf2, Abhd16a, Tenm2, Mycbp2, Nr2c2ap, Fam168a, Man2a1, Rsph4a, Cep55, Tmbim6, Igsf3, Clk4,
Abtb3, Pgpep1, Ap3m2, Epn2, Dhx40, Slc38a12, Cux1, C2cd2l, Mcrs1, Ap3b2, Psma2, Abhd17b, Gm11175, Snapc5, Synpo, Zfp420, Zcwpw1, Sesn3, Slc7a5, Dnajc1, Arhgap29, Hnrnpf, Pde9a, Nme2, Tcf4,
Eif4h, Mst1r, Gan, Nfkbib, Tst, Ddt, Nfkbid, Nbr1, Becn1, Fmc1, Mbtd1, Gbf1, Aif1l, Vmn1r195, Rtn4ip1, Dcst1, Arl4d, Arhgef1, Pold2, Septin9, Ccdc73, Mertk, Mrm3, Thumpd2, Eif2b3,
Neu1, Cd82, Bcl2l11, Gm28041, Ipp, Elmo2, Coq8b, Rpl34, Slc4a1ap, Gm20449, Pkp3, Islr2, Tmem209, Dhodh, Bub3, Sun1, Gatad2b, Tshz2, Dolpp1, Pcgf3, Ttc39b, Axin2, Arih1, Plek2, Tapt1,
Kcnma1, Minpp1, H2ac4, Hmbox1, Stx18, Hdac5, Syt7, Dgkq, Gpd2, Syvn1, Ywhaz, Dhrs1, Rsl1d1, Knop1, Ccdc17, Taok1, Prkar2b, Prrg1, Izumo1, Per2, Glis1, Tsc22d1, Rps27l, Txndc17, Atmin,
Asah1, Aip, Eef2kmt, Fanca, Dhrs13, Snx8, Vps33b, Usp46, Il18r1, Gm11992, Lpxn, Ippk, Smyd4, Poc5, Hoxa5, Ptcd3, Sos1, Lgals3, Cipc, Rap1gap, Lratd2, Atpsckmt, Prpf3, Eif3m, Lsm5,
Foxo1, Dhdds, Mcm3ap, 5730507C01Rik, Med14, Lrpap1, Cldn19, Rcbtb1, Ndufb9, Tmem25, Pacsin2, Rad23b, Fbxo45, Zmynd10, Peg12, Zcchc24, Senp6, Slit1, Hdac1, Slc37a2, Ctnna1, Izumo1r, Qsox2, Wbp2, Rps28,
Or12d13, Tnfrsf9, Zfp850, Zfp141, Rpn2, E2f8, Rif1, Abcf3, Ralgapa1, Gdpd5, Hmces, Ankrd27, Dxo, Sepsecs, Kdm4b, Grb2, Atg9a, Gp9, Rangrf, Txnl1, Prelid3b, Rsl24d1, Fndc3a, Puf60, Mpzl1,
Hdhd5, Tmco4, Ctdsp2, Hras, Ano4, Pheta2, Nap1l5, Dpcd, Gpat2, Paqr4, Xpnpep3, Aox4, Tpm1, 1700020N01Rik, Zhx3, Ubr1, Wnt1, AA474408, Rps6kb2, Pdcd6, Mrpl18, Fbxo47, Taldo1, Dynlrb1, Mogat1,
Cct6b, Cog3, Ocm, Tmem184c, Cabyr, Pkdcc, Rida, Acbd5, Crip1, Rcor2, Plpp1, Tedc2, Raf1, Zfp473, A930004D18Rik, Pgp, Ndufa10, Pnpo, Insl6, Trp53rka, Tmem167b, Cirbp, Ncbp2as2, Rcl1, Dut,
Mocs1, Sfswap, Mpdu1, Uqcrfs1, Utp14b, Naf1, Tmem71, Actl6a, Exosc2, Vcl, Plxnd1, Dcaf8, Pfkl, Gm29427, Gatad1, Ifrd1, Pnpla8, Stoml2, Ccdc107, Rnps1, Scp2, Krt26, Snrnp27, Batf3, Zbtb48,
Mrpl39, Fam117a, Cog5, Ppm1a, Ccdc162, Cntf, Serpinb6c, Zfp866, Rbm48, Prps1l3, Hyls1, Raver2, Insc, Gclm, Zfp36, Cnppd1, Lnpep, Echs1, Blm, Tbcel, Nsmce2, Eno2, Slc25a25, Lias, Rdh14,
Tm9sf3, Abca4, Eif3c, Spata22, Timp2, Pipox, Fam131a, Slc22a2, Cope, Sec61a2, Trmt11, Tmem260, Gm20695, Cetn3, Anapc1, Mapk6, Pla2g6, Pias1, Zfp563, Tmem43, Agbl4, Rnf216, Ciao1, Tuba4a, Pou2f1,
Spg21, Urm1, Tmcc1, Scpep1, Chaf1b, Ubac1, Naip6, Nek1, Stab1, Rspry1, Zranb3, Kcnu1, Ttl, Lmnb2, Clp1, Rbmxl2, Tesk2, Xrra1, Fam72a, Rmi1, Ccz1, Mx2, Arap1, Tmem222, Cct7,
Psmd1, Mark3, Klf11, Il34, Gmps, Cep68, Plekhg2, Tmem39a, Hsd17b10, Rhebl1, Afp, Ccl28, Vcp, Pitx2, Otud1, Magoh, Zbtb7a, Otud5, Leo1, Ncoa2, Ppig, Ibtk, Cdk19, Rpusd2, Pdlim1,
Thg1l, Tbp, Txlng, Gng5, Scgb3a2, Cdkn2c, Gmpr2, Coro2a, Tulp1, Wdr55, Mxd1, Lag3, Tpr, Trim27, Rbks, Nrdc, Npy2r, Vamp1, Mylk3, Or12j3, Fmo1, Napg, Fau, Vcpkmt, Kpna1,
Glyr1, Il1rapl2, Slc30a1, Tet3, Tle3, Rab43, Usp15, Gpx6, Barhl1, Npc2, Pfn1, Nudt1, Prrc2c, Arfgef1, Erg28, Katnip, Smpd4, Dchs1, Etv1, Etnk1, Bpnt2, Pir, Mnt, Vps45, Cfap298,
Kmt5a, Rexo2, Sgms2, A330017A19Rik, Eif1b, Avp, Cpsf4l, Parp9, Shprh, Ggt1, Ndufa3, Ecsit, Cdc20, Rassf6, Vps26a, Ppp2cb, Kansl2, Cdh6, Sema3d, Npffr1, Stard4, Ssr3, Kcnab2, Rce1, Lif,
Sipa1, 1700064H15Rik, Zfp408, Vps50, Lrba, Cwf19l2, Zfhx2, Ccdc30, Rad9b, Ddx39a, Dusp7, Oas3, Ddx19b, Cdca7, Catsperg1, Rbfa, Timm9, Scaf8, Ostf1, Usp16, Ptpn11, Foxj1, Qdpr, Klhl42, Cage1,
Mphosph9, Ipo8, Ap1s2, Pcnx4, Gbp5, Nol11, Skic8, Raly, Ndufs7, Gk5, Prdm15, Rab11fip5, Camsap1, Apaf1, Mob1b, Tbc1d19, Mllt11, Ttc1, Mctp2, Cd2, Synrg, Aldh6a1, Atf7ip2, Rfc4, Tnks,
Cym, Ccnj, Chchd6, Gpat3, Huwe1, Sumo3, Igkv20-101-2, Fetub, Mtx1, Cul1, Ebna1bp2, Uqcr10, Mtr, Ccm2, Vwa5b2, Chchd4, Mxd3, Rpl7a, Eef2k, Rpf1, Rtf1, Efr3b, 4930408O17Rik, Spata6l, Rsph9,
Krt15, Uggt1, Uap1, Selenoo, Plekhm3, Phpt1, Mettl2, Pax2, Nfatc3, Vamp4, Trpv1, Pcnx3, Bysl, Fam81a, Acox2, Tatdn3, Fhl3, Slc39a11, Dctn5, Oasl1, Tmem217, Traf3ip3, Luc7l3, Arhgdig, Mtnr1b,
Cdc42se1, Dido1, Ttc4, Gatd1, Cimap1d, Elovl1, Wnk4, Scaf1, Mansc1, Dnai4, Cldn18, Vac14, Or2l13, Sec22b, Prpsap2, Try10, Btbd9, Adar, Bcat1, Sidt2, Anp32b, Smcr8, Pcdha10, Atl2, Gulo,
Slc15a1, Psmc6, Fn3k, Btd, Adcy9, Slc72a1, Kansl1l, Marchf7, Timp4, Sf3a1, Ttll13, Zfp334, Aadat, Tfe3, Poll, Stkld1, Homez, Frmd7, Rabggtb, Atrx, Ctcf, Coq10b, Dnah2, Mbnl2, Hexim1,
Ipo4, Pou2af1, Fkbp15, Cfh, Tmem81, Cyb561d2, Snrpb, Col15a1, Prkar2a, Alg3, Wfs1, Naip2, Gm20431, Tprg1l, Tipin, Hhex, Bag5, Tigd5, Dohh, Lrrc23, Lrr1, Mrpl12, Ccnb2, P3h1, Nit1,
Spop, Msl3l2, Prickle3, Podxl2, Rab29, Ppp4r3a, Pemt, Prr5l, Dagla, Traf6, Rmdn3, Rab15, Tmtc1, Gm9821, Zbtb33, Slc61a1, Map4k4, Hadh, Vav1, Zfp574, Misp, Rbck1, Uck2, Dynlt5, Ubxn10,
Rpia, Idh1, Rhot2, Oxnad1, Prm3, Slc18a2, Epor, Maml1, Nrarp, Sowahc, Krt72, Ist1, Abcg3, Nek3, Ilk, Dcaf7, Hddc2, Slc8b1, Mrpl53, Fitm2, Zc3h14, Srbd1, Pkn2, Gm13090, Actc1,
Snrpf, Asph, Ascl5, Zswim5, Camta2, Wdfy3, Mrpl41, Mtmr6, Dnajb11, Bhlhb9, Hs2st1, Lysmd4, Dync1li1, Eno4, Bmx, Cpa2, Ddn, Rbm22, Sec14l4, Ssc4d, Cdan1, Pnma1, Tyw1, Crnkl1, Commd1,
Gemin6, Zmiz2, Spsb1, Ncapg2, Ell, Fem1c, Anxa11, Ppp1r13l, Pdk1, Thoc2, Mtrf1l, Gm10717, Pprc1, Rpl39, Aars2, Armc8, Fasn, Lmo2, Paip2, Nbn, Ddb2, Cpne2, Slamf6, Coa3, Gemin8,
Sgo1, Ptpn1, Heatr1, Mrps23, Fbxo5, Adamts10, Nfkbia, Prrg2, Fam241a, Grid1, Proser3, Smim8, Itgb7, Vma12, Tmem171, Lss, Aig1, Cdc45, Dennd2c, Desi1, Coq5, Gpx4, Tdrp, Trub2, Zfp592,
Edrf1, Marchf10, Tox2, Homer1, Cfap58, Fbxw7, Dnajc12, Rbm11, Lyrm4, Hacd2, Cdyl2, Ehmt2, Uba5, Zdhhc3, Urgcp, Hbs1l, Pabpc1l, Cd22, Tpst2, Rnf115, Akap1, H2bc22, Pick1, Dzank1, Esyt3,
Cnpy2, Prpf39, Ing2, Efl1, Paqr3, Ctr9, Sptlc2, Klhl26, Bdnf, 1700056E22Rik, H2az2, Slc26a4, Trim60, Pbx3, Lrrc24, Dhx16, Vps36, Nek7, Cmc2, Uxt, Zfp174, Vti1a, Mtfr2, Pex11a, Dyrk1a,
Pth2r, Nell2, Ak8, Parg, Arl4a, Riox1, Rfc1, Pkia, Pnkp, Mblac2, Eif3b, 2810021J22Rik, Numa1, Nsmce1, Actr3, Cbfa2t3, Tns1, Scn8a, Dph6, Zyx, Foxe1, Dcaf13, Gmppa, Ift88, Stk36,
Pitpnc1, Itga8, Tpgs1, Cpm, Samd12, Gorasp1, Ppp2r5b, Pafah1b3, Taf1, Tfeb, Nfe2l1, Hnrnpll, Mtfmt, Trmt2a, Pwwp2a, Ndufaf2, Clcn3, Cav1, Znhit6, Golph3, Zfp738, Pigq, Supv3l1, Zfp622, Unc50,
Iqck, Klhl25, Psg17, Ly9, Abcg1, Ppip5k2, Bod1, Eme2, Or6d12, Cpxm2, 4921504E06Rik, Ca4, Zfp7, Gosr1, Gpatch11, Pear1, Bcl10, Ran, Slc25a53, Vrk1, Dhx29, Fam3c, Kcnh3, Chmp3, Thap2,
Naa20, Mybbp1a, Mta2, Sec61a1, Kpna3, Susd1, Zbtb24, Afg3l2, Ccdc38, Wdr70, Entpd7, Ero1b, Tubb4b, Pla2g2c, Tm2d3, Ubxn6, Tasp1, Slirp, Sart3, Cox19, Btg1, Tnr, Tra2a, Hibch, Gm28047,
Fam32a, Zmym5, Thada, Septin4, Mecr, Ephb2, Hepacam2, Ccnyl1, Qtrt2, Cdkl4, Zfp933, Morn1, Plekho2, Sec23a, Spi1, Nsl1, Arih2, Galk1, Cd1d1, Scin, Wdr74, Eif2a, Htra2, Natd1, Birc3,
Slc43a2, Abtb1, Extl2, 4930447A16Rik, Tbl2, Maged1, Ankrd46, Orc2, H2ax, Lin28b, Etfrf1, Dtx2, Brsk2, Mmab, Cd247, Rpp40, Bod1l, Ankrd39, Pan2, Med22, Sorbs2, Nup58, Dmgdh, Fbxo38, Rdh13,
Smarcb1, Marchf2, Cox4i1, Pdxk, Nudt22, Bcl9, Drc10, Zfp28, Rdh5, Srrt, Lmf2, Pfkfb1, Ep300, Hps4, Gdf9, Rras2, Rapgef2, Ddit3, Pdxp, Cc2d1a, Tmem201, Sncaip, Cdk5rap3, Aacs, Mmd2,
Ralgapa2, Tuba1a, Ern1, Col20a1, Tnfrsf11a, Cant1, Zfp90, Rab26, Snx30, T, Tmcc3, Nsd3, Nfix, Coro7, Tmem45a, Ccdc157, Cpsf6, Fastk, Zfp638, Sec16a, Gcnt2, Il1rn, Hsf1, Zdhhc16, Irx5,
Rbm6, Matn2, Ninl, Coq7, Helq, Diaph3, Senp2, Champ1, Commd2, Zfp692, Casd1, Klhdc8b, Sap30l, Dnaja2, Nipal3, Ube3c, Ciart, Mpv17l, Mtrex, Atp6v1b2, Ino80c, Cks1b, Ntsr1, Chfr, Ptrh2,
Sphk2, AU040320, Meak7, Fggy, Ciao2b, Derl1, Gm28051, Tecpr1, Col26a1, Fzd7, Adgrl4, Cep57l1, Ndufa9, Agps, Smndc1, Mix23, Rom1, Prss57, Aup1, Sel1l, Nvl, Scrn3, Atp5f1c, Mrnip, Pcsk7,
Kat6b, Poli, Snx6, Ptdss2, Nomo1, Def6, Recql4, Copg2, Or8g2, Kif17, Uspl1, Pi4ka, Mmaa, Myod1, Smg1, Orai2, Rpl26, Pygl, Mepce, Gm11168, Lsm1, Mettl23, Smim12, Ak6, Gm37988,
Upp2, Gid4, Sorcs2, Naa40, C2cd5, Pax6, Fut2b, Rnaseh2b, Dcdc2b, Morf4l2, Spire1, Mtus2, Plch2, Cwc25, St6gal2, Cd2ap, Tube1, Pfdn4, Ppfia2, Hmg20b, Klhl20, Ehmt1, Cyb5r3, Hoxa11, Pnisr,
Pum3, Rnase4, Rita1, Pdcd10, Pdik1l, Uchl5, Cabin1, Trpv4, Sec24b, Pfkfb3, Pan3, Chmp2a, Lypd3, Pfdn2, Trpt1, Dusp18, Trim45, Acss2, Dusp19, Myof, Rabl6, Chrna3, Usp22, Hint2, Iqcc,
Tgfb1, I0C0044D17Rik, Mcm10, Zdhhc19, Tmem53, Ankrd13d, Atic, Katnb1, Etl4, Srr, Patj, Rcc1, Tmem64, Cracd, Pias2, Ppp2r2b, Ddx25, Acot12, Cyba, Cibar1, Stk31, Ift57, BC049762, Wdr47, Tsks,
Med7, Mynn, Zfp707, Slc38a10, Mast3, Hs6st1, Rpl9, Cnot7, Skic3, Xrcc3, Map1a, Safb, Hipk1, Plekhf2, Scgn, Med4, Sugp2, Lemd3, P4ha3, Zbtb49, Asb3, Ndufs6, Arhgap27, Cebpg, Ahcyl2,
Pex13, Mier1, Gga1, Dnajc4, Fdxacb1, Ehbp1, Fam98b, Plaat3, A430033K04Rik, Plcb4, Foxa3, Tmem68, Secisbp2, Lrrc17, Aifm3, Chdh, Stx17, Gatd3a, Ndufb7, Lepr, Snrpc, Mrpl34, Six5, Fbxo48, Tex10,
Celf6, Ddx59, Ensa, Slc25a38, B4galt3, Iqsec1, Card19, Kalrn, Phospho1, Ivd, Zeb1, Slain2, Kctd18, Anxa9, Commd9, Stpg1, Lsm4, Wnt6, Nol8, Smarca5, Ppp1r3c, Ints10, Slc35a1, Sv2b, Phf1,
Psmd6, Hoxb1, Krt78, Pih1d1, Edem2, Igfbp5, Rnpep, Kpna4, Cebpz, Metap2, Nphp1, Plod2, Rb1cc1, Zfyve28, Arf2, Upk3bl, Reps1, Fbxl14, Pcx, Tfap2b, Cdk9, Rps15a, Sgce, Vwa3a, Sema4d,
Myo7b, Smyd1, Zfp110, Bcas3, Bud31, Arhgap12, Mia3, Frmd4b, Tex9, Kdm5c, Psmd7, Mrpl21, Casp3, Nup88, Tmc6, Ndufv1, Dhx8, Arrb1, Akap13, Brd4, Ebag9, Tmem236, Sec61bl, Bacc1, Depdc1a,
Nphp3, Foxk1, Nrros, 3110001I22Rik, Slc5a3, Net1, Bub1b, Arc, Thtpa, 1810062G17Rik, Commd5, Rbak, Sp4, Rnf20, Tent2, Rhou, Sbk1, Kctd21, Yipf2, Mfsd11, Dhx36, Spats1, Pbx2, Mcm8, Slc49a3

Transcription factor: Notch1 (notch 1)
